Disease: spinocerebellar ataxia 44
Species: Homo sapiens
Database: Alliance of Genome Resources disease annotations
Description: An autosomal dominant cerebellar ataxia that has material basis in heterozygous mutation in the GRM1 gene on chromosome 6q24.
Identifier: DOID:0080286
Synonyms: SCA44
Parent terms: is a autosomal dominant cerebellar ataxia
Evidence codes: IAGP association of genotype and phenotype

Associated genes (1):
- GRM1 (glutamate metabotropic receptor 1): implicated, IAGP
